# positive regulation of small intestine smooth muscle contraction (GO:1904349)

Organism: Mus musculus
Source: miEAA, GO Annotations indirect mature

microRNAs (4):
- mmu-miR-149-5p
- mmu-miR-193b-3p
- mmu-miR-221-3p
- mmu-miR-222-3p
